# MP_ABNORMAL_CARBOHYDRATE_METABOLISM

Organism: Mus musculus
Source: MSigDB 2026.2.Mm, Mammalian Phenotype Ontology

any anomaly in the chemical reactions and pathways involving a carbohydrate, including metabolic, catabolic and biosynthetic processes

Members (88):
- Alkbh7 (alkB homolog 7)
- Cd36 (CD36 molecule)
- Gyg1 (glycogenin 1)
- Atf4 (activating transcription factor 4)
- Phkb (phosphorylase kinase beta)
- Ank2 (ankyrin 2, brain)
- Fmo5 (flavin containing monooxygenase 5)
- Baiap2l1 (BAI1-associated protein 2-like 1)
- Klf15 (Kruppel-like transcription factor 15)
- Cyp19a1 (cytochrome P450, family 19, subfamily a, polypeptide 1)
- Immt (inner membrane protein, mitochondrial)
- Akt1 (Akt serine/threonine kinase 1)
- Cebpb (CCAAT/enhancer binding protein beta)
- Slc8a1 (solute carrier family 8 (sodium/calcium exchanger), member 1)
- Pdk4 (pyruvate dehydrogenase kinase, isoenzyme 4)
- Gls2 (glutaminase 2 (liver, mitochondrial))
- Slc27a1 (solute carrier family 27 (fatty acid transporter), member 1)
- Ncor2 (nuclear receptor co-repressor 2)
- Gorasp1 (golgi reassembly stacking protein 1)
- Ak1 (adenylate kinase 1)
- Foxo6 (forkhead box O6)
- Steap4 (STEAP family member 4)
- Mstn (myostatin)
- Slc2a1 (solute carrier family 2 (facilitated glucose transporter), member 1)
- Acot13 (acyl-CoA thioesterase 13)
- Or4m1 (olfactory receptor family 4 subfamily M member 1)
- Wdr24 (WD repeat domain 24)
- C2cd5 (C2 calcium-dependent domain containing 5)
- Slc22a1 (solute carrier family 22 (organic cation transporter), member 1)
- Npy1r (neuropeptide Y receptor Y1)
- Acsl6 (acyl-CoA synthetase long-chain family member 6)
- Pik3cb (phosphatidylinositol-4,5-bisphosphate 3-kinase catalytic subunit beta)
- Gys2 (glycogen synthase 2)
- Ptpn11 (protein tyrosine phosphatase, non-receptor type 11)
- Slc39a14 (solute carrier family 39 (zinc transporter), member 14)
- Pank1 (pantothenate kinase 1)
- Tbc1d4 (TBC1 domain family, member 4)
- Lipe (lipase E, hormone sensitive type)
- Agap2 (ArfGAP with GTPase domain, ankyrin repeat and PH domain 2)
- Nucb2 (nucleobindin 2)
- Mlycd (malonyl-CoA decarboxylase)
- Mc2r (melanocortin 2 receptor)
- Pygl (liver glycogen phosphorylase)
- Clock (clock circadian regulator)
- Lepr (leptin receptor)
- Ccl2 (C-C motif chemokine ligand 2)
- Appl1 (adaptor protein, phosphotyrosine interaction, PH domain and leucine zipper containing 1)
- Foxo1 (forkhead box O1)
- Cpt1c (carnitine palmitoyltransferase 1c)
- Inppl1 (inositol polyphosphate phosphatase-like 1)
- Trem2 (triggering receptor expressed on myeloid cells 2)
- Ffar1 (free fatty acid receptor 1)
- Nr1h2 (nuclear receptor subfamily 1, group H, member 2)
- Nqo1 (NAD(P)H dehydrogenase, quinone 1)
- Plin5 (perilipin 5)
- Cacna1a (calcium channel, voltage-dependent, P/Q type, alpha 1A subunit)
- Or10p1 (olfactory receptor family 10 subfamily P member 1)
- Letm1 (leucine zipper-EF-hand containing transmembrane protein 1)
- Nln (neurolysin (metallopeptidase M3 family))
- Epm2aip1 (EPM2A interacting protein 1)
- C1qtnf5 (C1q and tumor necrosis factor related protein 5)
- Ccar2 (cell cycle activator and apoptosis regulator 2)
- Fgf21 (fibroblast growth factor 21)
- Fgl1 (fibrinogen-like protein 1)
- Rraga (Ras-related GTP binding A)
- Mapk8ip1 (mitogen-activated protein kinase 8 interacting protein 1)
- Cav1 (caveolin 1, caveolae protein)
- Ninj2 (ninjurin 2)
- Gatm (glycine amidinotransferase (L-arginine:glycine amidinotransferase))
- Ppargc1a (peroxisome proliferative activated receptor, gamma, coactivator 1 alpha)
- Csf2 (colony stimulating factor 2 (granulocyte-macrophage))
- Gck (glucokinase)
- Txnip (thioredoxin interacting protein)
- Wdfy2 (WD repeat and FYVE domain containing 2)
- Mir375 (microRNA 375)
- Bmal1 (basic helix-loop-helix ARNT like 1)
- Slc25a13 (solute carrier family 25 (mitochondrial carrier, adenine nucleotide translocator), member 13)
- Sesn2 (sestrin 2)
- Foxa3 (forkhead box A3)
- Oxct1 (3-oxoacid CoA transferase 1)
- Cebpa (CCAAT/enhancer binding protein alpha)
- Rarres2 (retinoic acid receptor responder (tazarotene induced) 2)
- Lpin1 (lipin 1)
- Agpat1 (1-acylglycerol-3-phosphate O-acyltransferase 1)
- Adipoq (adiponectin, C1Q and collagen domain containing)
- Phox2a (paired-like homeobox 2a)
- Dusp1 (dual specificity phosphatase 1)
- Crtc2 (CREB regulated transcription coactivator 2)

Exact source: MP:0013243
